Organism: Homo sapiens
Source: ChEA3 tissue library, breast
Content: genes co-expressed with the factor in samples of this tissue

Co-expressed genes (300):
SLC33A2, ZNF787, GIPC1, C1orf122, MEX3D, FAM89B, CTXN1, FBXW5, PWWP2B, PGAP6, MACROD1, REPIN1, SCAF1, CAMSAP3, ZNF524, IRF2BP1, HES4, ANTKMT, ZBTB45, TMEM129, CRB3, SSBP4, CPTP, PGLS, SSNA1,
PRSS8, HMG20B, AC234582.1, COMTD1, TAF6L, VWA1, TSR3, SCAND1, TMEM238, ZNHIT2, SAMD1, MRPS26, GPR137, ATP6V0C, ENDOG, SLC25A10, STK11, B3GAT3, OXLD1, ZNF865, FASTK, ST14, ZNF768, TMEM250, H1-10,
FAM174C, COPE, ZFPL1, NACC1, GPS1, ZNF672, CLDN4, CSNK1G2, LEMD2, PPP4C, NAXD, TBC1D10B, SLC25A1, MMP15, TMEM125, PACSIN3, ZNF316, TMEM132A, LYPLA2, FBXL19, MAP3K11, GPAA1, SLC4A2, DOHH, SLC75A1,
SGTA, TJP3, FAM110A, FOXO6, TLE5, MCRIP2, PRSS22, ENTPD6, ATP6V0E2, PYGO2, ADAM15, PRXL2B, CLDN3, TPRA1, PROM2, DUS1L, NELFB, CAPN1, PIGQ, SEPTIN9, WDR24, FAM234A, PTPA, LOC440461, WDR18,
ZMYND19, MZT2B, ZBTB7B, STX10, SPINT1, YIF1A, CHPF, FRMD8, LRRC45, TBL3, STUB1, PKP3, ABHD8, PAK4, GNA11, ARL6IP4, PPP1R37, TSSC4, LY6E, CITED4, CTBP1, UNC93B1, SLC52A2, BTBD2, MVB12A,
PRRG2, ARRDC1, SHARPIN, FBRSL1, LRP3, MGAT4B, SIRT6, DVL1, GFER, CACFD1, CORO1B, NHSL3, TP53I11, RCC1L, ELMO3, UBXN6, TTLL12, C8orf82, LZTS2, SDF4, EPS8L1, CENPB, IMPDH1, MBD3, KLC2,
CHMP1A, IRX5, SLC29A2, GFUS, ACTR1B, ZNF205, DDX49, ATP13A2, SCAMP4, HSPBP1, RUSF1, METRN, IRX3, ANKRD9, DAPK3, RFNG, METTL26, ATG4D, PEX6, PRKCSH, NR1H2, TNFSF13, NDUFV1, SH3GL1, PIAS4,
JOSD2, TMUB1, STRN4, NPDC1, FKBP8, LMTK3, LONP1, CDC42EP5, ARF5, FIZ1, NECTIN2, RNPEPL1, LSR, MUC1, FPGS, ZNF358, MIF, PTMS, PFKL, ABHD17A, ROGDI, MRPS34, PPP1R26, PLEKHH3, PPP1R14B,
RPUSD1, RABL6, ACTL10, INTS1, MPG, SLC25A23, MEN1, CDK2AP2, ARHGDIA, SF3A2, SLC38A10, TP53I13, SBNO2, ENKD1, SSH3, RAB40C, EPS8L2, DPP7, PIM3, RAB1B, SDHAF1, TMEM265, SLC5A6, IGSF8, DDAH2,
PLXNB2, DDR1, MLF2, NAT14, FBRS, MED25, ALDOA, MAP1S, TMEM54, PCYT2, NAPRT, LRFN4, EMC10, MAZ, PIK3R2, B4GALT2, ATP6V1B1, THEM6, GSK3A, SCRIB, DYNC2I2, CC2D1A, CD151, FBXL15, BBLN,
PHPT1, MKNK2, ABHD16B, YDJC, PPP2R1A, AGAP3, JUP, SCAP, THOP1, TRABD, KDF1, ST3GAL4, TMEM121, POLD2, METTL25B, EML3, POLD1, PCNX3, ZNF598, PTOV1, NUBP2, POLRMT, NDUFB7, TSC22D4, ANAPC2,
DCXR, ZNF444, TTC9, ZNF282, AMDHD2, MLST8, GET4, TMEM141, NME3, BCL3, DVL3, TAB1, PRCC, MCRIP1, CRIP2, GSDMD, AURKAIP1, CEBPB, TRMT61A, AKT1S1, SYVN1, WIZ, AGRN, MARCKSL1, GNB2

Transcription factor: NR2F6 (nuclear receptor subfamily 2 group F member 6)
